Chemical carcinogenesis - receptor activation
Rattus norvegicus, miEAA, KEGG mature

microRNAs (42):
rno-let-7a-5p rno-miR-1-3p rno-miR-106b-5p rno-miR-107-3p rno-miR-124-3p rno-miR-127-3p rno-miR-135a-5p rno-miR-145-5p rno-miR-146a-5p rno-miR-146b-5p rno-miR-150-5p rno-miR-15b-5p rno-miR-16-5p rno-miR-17-5p rno-miR-181a-5p rno-miR-18a-5p rno-miR-19b-3p rno-miR-203a-3p rno-miR-21-5p rno-miR-214-3p rno-miR-23b-3p rno-miR-26b-5p rno-miR-27a-3p rno-miR-27b-3p rno-miR-290
rno-miR-292-5p rno-miR-29a-3p rno-miR-29b-3p rno-miR-30c-1-3p rno-miR-30e-5p rno-miR-31a-5p rno-miR-320-3p rno-miR-322-5p rno-miR-331-3p rno-miR-34a-5p rno-miR-384-5p rno-miR-494-3p rno-miR-652-3p rno-miR-93-5p rno-miR-98-5p rno-miR-99a-5p rno-miR-9a-5p
